Organism: Homo sapiens
Source: Harmonizome dataset InterPro Predicted Protein Domain Annotations
Set type: protein domain
Association: protein-protein domain associations by sequence similarity to domain signatures
Measurement: association by computational motif search

Genes (8):
ATG2A, ATG2B, BLTP3A, BLTP3B, VPS13A, VPS13B, VPS13C, VPS13D

Set: Vacuolar protein sorting-associated protein 13A N-terminal domain
Link: https://www.ebi.ac.uk/interpro/entry/IPR026854
